microRNA set: nucleosome binding (GO:0031491)
Species: Homo sapiens
Database: miEAA, GO Annotations indirect mature

microRNAs (622):
hsa-let-7a-2-3p hsa-let-7a-3p hsa-let-7a-5p hsa-let-7b-3p hsa-let-7b-5p hsa-let-7c-5p hsa-let-7d-5p hsa-let-7e-5p hsa-let-7f-1-3p hsa-let-7f-2-3p hsa-let-7f-5p hsa-let-7g-3p hsa-let-7g-5p hsa-let-7i-5p hsa-miR-1-3p hsa-miR-100-5p hsa-miR-101-3p hsa-miR-103a-3p hsa-miR-106a-3p hsa-miR-107 hsa-miR-10a-5p hsa-miR-10b-3p hsa-miR-1178-5p hsa-miR-1180-5p hsa-miR-1182
hsa-miR-1184 hsa-miR-1185-1-3p hsa-miR-1185-2-3p hsa-miR-1199-5p hsa-miR-1205 hsa-miR-1225-3p hsa-miR-1225-5p hsa-miR-1226-3p hsa-miR-1228-3p hsa-miR-1229-5p hsa-miR-1233-3p hsa-miR-1233-5p hsa-miR-124-3p hsa-miR-1245b-3p hsa-miR-1249-5p hsa-miR-1252-3p hsa-miR-1253 hsa-miR-1255a hsa-miR-1255b-5p hsa-miR-125a-3p hsa-miR-125a-5p hsa-miR-125b-2-3p hsa-miR-125b-5p hsa-miR-1266-5p hsa-miR-127-5p
hsa-miR-1273h-3p hsa-miR-1277-5p hsa-miR-1279 hsa-miR-128-3p hsa-miR-1285-3p hsa-miR-129-1-3p hsa-miR-129-2-3p hsa-miR-129-5p hsa-miR-1301-3p hsa-miR-1303 hsa-miR-130a-3p hsa-miR-130b-3p hsa-miR-132-3p hsa-miR-1321 hsa-miR-1323 hsa-miR-1324 hsa-miR-133a-3p hsa-miR-133b hsa-miR-135b-3p hsa-miR-137-3p hsa-miR-138-2-3p hsa-miR-138-5p hsa-miR-142-3p hsa-miR-144-3p hsa-miR-1468-3p
hsa-miR-149-5p hsa-miR-151a-3p hsa-miR-153-3p hsa-miR-155-5p hsa-miR-1587 hsa-miR-15a-5p hsa-miR-15b-5p hsa-miR-16-5p hsa-miR-17-3p hsa-miR-17-5p hsa-miR-181a-2-3p hsa-miR-181a-5p hsa-miR-181b-5p hsa-miR-181c-5p hsa-miR-181d-5p hsa-miR-1825 hsa-miR-1827 hsa-miR-185-5p hsa-miR-186-5p hsa-miR-187-5p hsa-miR-18a-3p hsa-miR-18a-5p hsa-miR-18b-5p hsa-miR-190a-3p hsa-miR-1910-3p
hsa-miR-1915-3p hsa-miR-192-3p hsa-miR-193b-3p hsa-miR-195-5p hsa-miR-196a-3p hsa-miR-196a-5p hsa-miR-197-3p hsa-miR-199a-5p hsa-miR-199b-5p hsa-miR-19a-3p hsa-miR-19a-5p hsa-miR-19b-1-5p hsa-miR-19b-2-5p hsa-miR-19b-3p hsa-miR-200b-3p hsa-miR-200c-3p hsa-miR-202-3p hsa-miR-203a-3p hsa-miR-2054 hsa-miR-208a-3p hsa-miR-208b-3p hsa-miR-20a-5p hsa-miR-21-5p hsa-miR-211-5p hsa-miR-212-5p
hsa-miR-214-3p hsa-miR-216b-5p hsa-miR-218-5p hsa-miR-219b-3p hsa-miR-221-3p hsa-miR-221-5p hsa-miR-222-3p hsa-miR-223-3p hsa-miR-23a-3p hsa-miR-23b-3p hsa-miR-24-3p hsa-miR-2467-3p hsa-miR-25-3p hsa-miR-2681-5p hsa-miR-26b-5p hsa-miR-2861 hsa-miR-296-3p hsa-miR-29b-3p hsa-miR-301a-3p hsa-miR-301b-3p hsa-miR-302a-3p hsa-miR-302b-3p hsa-miR-302c-3p hsa-miR-302c-5p hsa-miR-302d-3p
hsa-miR-302e hsa-miR-302f hsa-miR-3074-3p hsa-miR-30a-3p hsa-miR-30a-5p hsa-miR-30b-5p hsa-miR-30c-5p hsa-miR-30d-3p hsa-miR-30d-5p hsa-miR-30e-3p hsa-miR-30e-5p hsa-miR-31-5p hsa-miR-3116 hsa-miR-3120-3p hsa-miR-3120-5p hsa-miR-3122 hsa-miR-3123 hsa-miR-3127-5p hsa-miR-3128 hsa-miR-3129-3p hsa-miR-3135b hsa-miR-3143 hsa-miR-3149 hsa-miR-3150b-3p hsa-miR-3155a
hsa-miR-3155b hsa-miR-3158-5p hsa-miR-3160-3p hsa-miR-3160-5p hsa-miR-3165 hsa-miR-3166 hsa-miR-3173-3p hsa-miR-3177-5p hsa-miR-3179 hsa-miR-3187-3p hsa-miR-3187-5p hsa-miR-3189-3p hsa-miR-3190-3p hsa-miR-32-5p hsa-miR-3200-3p hsa-miR-3202 hsa-miR-320a-3p hsa-miR-324-3p hsa-miR-324-5p hsa-miR-331-3p hsa-miR-335-5p hsa-miR-338-5p hsa-miR-339-5p hsa-miR-33a-3p hsa-miR-342-3p
hsa-miR-34a-5p hsa-miR-34b-3p hsa-miR-3529-5p hsa-miR-361-5p hsa-miR-3612 hsa-miR-3613-5p hsa-miR-3614-5p hsa-miR-3616-3p hsa-miR-3618 hsa-miR-3619-5p hsa-miR-362-5p hsa-miR-3620-5p hsa-miR-363-3p hsa-miR-3652 hsa-miR-365a-5p hsa-miR-365b-5p hsa-miR-3663-5p hsa-miR-3664-3p hsa-miR-3664-5p hsa-miR-3666 hsa-miR-367-3p hsa-miR-3670 hsa-miR-3677-5p hsa-miR-3680-3p hsa-miR-3688-5p
hsa-miR-3689d hsa-miR-3691-3p hsa-miR-371a-5p hsa-miR-371b-5p hsa-miR-372-3p hsa-miR-372-5p hsa-miR-373-3p hsa-miR-373-5p hsa-miR-375-3p hsa-miR-376a-2-5p hsa-miR-377-3p hsa-miR-377-5p hsa-miR-378a-5p hsa-miR-379-5p hsa-miR-382-3p hsa-miR-3913-5p hsa-miR-3925-5p hsa-miR-3929 hsa-miR-3934-3p hsa-miR-3943 hsa-miR-3977 hsa-miR-411-5p hsa-miR-412-3p hsa-miR-424-5p hsa-miR-425-5p
hsa-miR-4257 hsa-miR-4261 hsa-miR-4265 hsa-miR-4267 hsa-miR-4268 hsa-miR-4284 hsa-miR-429 hsa-miR-4291 hsa-miR-4295 hsa-miR-4296 hsa-miR-4303 hsa-miR-4306 hsa-miR-4307 hsa-miR-4310 hsa-miR-4313 hsa-miR-4319 hsa-miR-4322 hsa-miR-4323 hsa-miR-4325 hsa-miR-4328 hsa-miR-4329 hsa-miR-4330 hsa-miR-4424 hsa-miR-4428 hsa-miR-4430
hsa-miR-4432 hsa-miR-4435 hsa-miR-4436b-3p hsa-miR-4438 hsa-miR-4451 hsa-miR-4455 hsa-miR-4457 hsa-miR-4458 hsa-miR-4473 hsa-miR-4475 hsa-miR-4477a hsa-miR-4478 hsa-miR-448 hsa-miR-4480 hsa-miR-4486 hsa-miR-4487 hsa-miR-4492 hsa-miR-4498 hsa-miR-4500 hsa-miR-4502 hsa-miR-4505 hsa-miR-450a-1-3p hsa-miR-450b-5p hsa-miR-4510 hsa-miR-4511
hsa-miR-4514 hsa-miR-4518 hsa-miR-4522 hsa-miR-4524b-3p hsa-miR-4527 hsa-miR-4533 hsa-miR-4534 hsa-miR-4536-5p hsa-miR-454-3p hsa-miR-455-3p hsa-miR-4632-5p hsa-miR-4633-3p hsa-miR-4640-5p hsa-miR-4642 hsa-miR-4643 hsa-miR-4644 hsa-miR-4649-3p hsa-miR-4649-5p hsa-miR-4650-3p hsa-miR-4652-3p hsa-miR-4653-3p hsa-miR-4656 hsa-miR-4659a-3p hsa-miR-4659b-3p hsa-miR-4666a-3p
hsa-miR-4667-3p hsa-miR-4670-3p hsa-miR-4675 hsa-miR-4683 hsa-miR-4687-5p hsa-miR-4691-3p hsa-miR-4692 hsa-miR-4695-3p hsa-miR-4696 hsa-miR-4699-3p hsa-miR-4701-5p hsa-miR-4708-3p hsa-miR-4714-5p hsa-miR-4716-5p hsa-miR-4717-3p hsa-miR-4722-5p hsa-miR-4724-5p hsa-miR-4726-3p hsa-miR-4726-5p hsa-miR-4739 hsa-miR-4741 hsa-miR-4743-3p hsa-miR-4747-5p hsa-miR-4750-3p hsa-miR-4753-3p
hsa-miR-4755-3p hsa-miR-4756-5p hsa-miR-4767 hsa-miR-4768-3p hsa-miR-4768-5p hsa-miR-4771 hsa-miR-4775 hsa-miR-4779 hsa-miR-4781-3p hsa-miR-4784 hsa-miR-4786-5p hsa-miR-4789-5p hsa-miR-4793-3p hsa-miR-4799-5p hsa-miR-4802-3p hsa-miR-483-3p hsa-miR-483-5p hsa-miR-484 hsa-miR-485-3p hsa-miR-485-5p hsa-miR-488-3p hsa-miR-490-5p hsa-miR-494-3p hsa-miR-495-3p hsa-miR-497-5p
hsa-miR-499a-5p hsa-miR-5001-5p hsa-miR-500a-3p hsa-miR-500b-5p hsa-miR-5011-5p hsa-miR-507 hsa-miR-509-3p hsa-miR-512-3p hsa-miR-512-5p hsa-miR-513b-5p hsa-miR-514a-5p hsa-miR-5186 hsa-miR-5189-5p hsa-miR-518a-5p hsa-miR-5190 hsa-miR-5196-5p hsa-miR-519a-3p hsa-miR-519b-3p hsa-miR-519c-3p hsa-miR-520a-3p hsa-miR-520b-3p hsa-miR-520c-3p hsa-miR-520d-3p hsa-miR-520e-3p hsa-miR-520f-3p
hsa-miR-526b-5p hsa-miR-527 hsa-miR-539-3p hsa-miR-542-3p hsa-miR-543 hsa-miR-548ac hsa-miR-548ae-3p hsa-miR-548ag hsa-miR-548ah-3p hsa-miR-548ai hsa-miR-548aj-3p hsa-miR-548aj-5p hsa-miR-548am-3p hsa-miR-548aq-3p hsa-miR-548aw hsa-miR-548b-3p hsa-miR-548ba hsa-miR-548bb-3p hsa-miR-548c-3p hsa-miR-548d-3p hsa-miR-548f-5p hsa-miR-548g-5p hsa-miR-548h-3p hsa-miR-548j-3p hsa-miR-548m
hsa-miR-548n hsa-miR-548o-3p hsa-miR-548s hsa-miR-548v hsa-miR-548x-3p hsa-miR-548x-5p hsa-miR-548z hsa-miR-552-5p hsa-miR-555 hsa-miR-557 hsa-miR-558 hsa-miR-5581-3p hsa-miR-5582-3p hsa-miR-5583-5p hsa-miR-5587-5p hsa-miR-5588-3p hsa-miR-5589-5p hsa-miR-561-5p hsa-miR-568 hsa-miR-5680 hsa-miR-5681a hsa-miR-5688 hsa-miR-5692a hsa-miR-570-5p hsa-miR-574-3p
hsa-miR-574-5p hsa-miR-577 hsa-miR-578 hsa-miR-5787 hsa-miR-580-3p hsa-miR-581 hsa-miR-583 hsa-miR-588 hsa-miR-589-3p hsa-miR-602 hsa-miR-603 hsa-miR-6073 hsa-miR-6077 hsa-miR-6079 hsa-miR-6086 hsa-miR-609 hsa-miR-610 hsa-miR-612 hsa-miR-6127 hsa-miR-6128 hsa-miR-6129 hsa-miR-6130 hsa-miR-6131 hsa-miR-6133 hsa-miR-6134
hsa-miR-615-3p hsa-miR-616-5p hsa-miR-619-3p hsa-miR-624-3p hsa-miR-628-5p hsa-miR-633 hsa-miR-642a-3p hsa-miR-642b-3p hsa-miR-643 hsa-miR-647 hsa-miR-6499-3p hsa-miR-650 hsa-miR-6500-3p hsa-miR-6500-5p hsa-miR-6502-3p hsa-miR-6503-5p hsa-miR-6507-5p hsa-miR-6510-3p hsa-miR-6511a-5p hsa-miR-6511b-5p hsa-miR-6512-5p hsa-miR-6513-5p hsa-miR-6514-5p hsa-miR-6516-5p hsa-miR-652-3p
hsa-miR-656-3p hsa-miR-659-5p hsa-miR-661 hsa-miR-664a-3p hsa-miR-665 hsa-miR-6728-3p hsa-miR-6729-5p hsa-miR-6730-5p hsa-miR-6731-5p hsa-miR-6735-5p hsa-miR-6736-3p hsa-miR-6744-5p hsa-miR-6746-5p hsa-miR-6751-3p hsa-miR-6754-3p hsa-miR-6757-3p hsa-miR-6759-5p hsa-miR-6760-5p hsa-miR-6762-3p hsa-miR-6762-5p hsa-miR-6763-3p hsa-miR-6764-5p hsa-miR-6769a-3p hsa-miR-6770-5p hsa-miR-6771-5p
hsa-miR-6772-5p hsa-miR-6776-5p hsa-miR-6778-5p hsa-miR-6779-3p hsa-miR-6780a-3p hsa-miR-6790-3p hsa-miR-6794-3p hsa-miR-6796-5p hsa-miR-6797-5p hsa-miR-6798-5p hsa-miR-6801-5p hsa-miR-6807-5p hsa-miR-6808-5p hsa-miR-6809-3p hsa-miR-6809-5p hsa-miR-6811-5p hsa-miR-6815-5p hsa-miR-6818-5p hsa-miR-6821-3p hsa-miR-6823-5p hsa-miR-6828-5p hsa-miR-6829-5p hsa-miR-6830-5p hsa-miR-6832-5p hsa-miR-6833-3p
hsa-miR-6837-3p hsa-miR-6838-5p hsa-miR-6840-3p hsa-miR-6842-3p hsa-miR-6843-3p hsa-miR-6845-5p hsa-miR-6847-3p hsa-miR-6848-3p hsa-miR-6849-3p hsa-miR-6851-5p hsa-miR-6854-5p hsa-miR-6860 hsa-miR-6865-3p hsa-miR-6865-5p hsa-miR-6867-5p hsa-miR-6873-5p hsa-miR-6874-5p hsa-miR-6875-3p hsa-miR-6879-5p hsa-miR-6880-5p hsa-miR-6884-5p hsa-miR-6888-3p hsa-miR-6888-5p hsa-miR-6891-5p hsa-miR-6892-5p
hsa-miR-6893-5p hsa-miR-6894-5p hsa-miR-7-1-3p hsa-miR-7-2-3p hsa-miR-7-5p hsa-miR-708-5p hsa-miR-7106-5p hsa-miR-7114-3p hsa-miR-7151-3p hsa-miR-7157-5p hsa-miR-7160-5p hsa-miR-7162-3p hsa-miR-760 hsa-miR-761 hsa-miR-762 hsa-miR-765 hsa-miR-766-5p hsa-miR-767-5p hsa-miR-769-3p hsa-miR-7703 hsa-miR-7843-5p hsa-miR-7847-3p hsa-miR-7851-3p hsa-miR-7854-3p hsa-miR-802
hsa-miR-8064 hsa-miR-8071 hsa-miR-8073 hsa-miR-8082 hsa-miR-8084 hsa-miR-8085 hsa-miR-8485 hsa-miR-874-3p hsa-miR-875-3p hsa-miR-876-3p hsa-miR-877-3p hsa-miR-891a-3p hsa-miR-922 hsa-miR-92a-3p hsa-miR-92b-3p hsa-miR-93-3p hsa-miR-93-5p hsa-miR-939-3p hsa-miR-940 hsa-miR-941 hsa-miR-98-3p hsa-miR-98-5p
